Organism: Mus musculus
Source: Enrichr library MGI Mammalian Phenotype Level 4 2024
Set type: genes associated with a phenotype
Resource: http://www.informatics.jax.org/

Genes (250):
Id3, Pak4, Fkrp, Egfl8, Trabd2b, Nav1, Cadm1, Zdhhc3, Celsr1, Vangl2, Tnfrsf11b, Dab1, Fmr1, Grik5, Gjc2, Glb1, Map3k12, Rela, Dcc, Cabp4, Wnt10b, Galc, Spast, Gm2a, Mmut,
Suz12, Fkbp11, Col18a1, Rpl10a, Mycn, Tcf4, Sec23a, Zfp445, Sh3pxd2a, Casp9, Gbe1, Rora, Twist1, H13, Bhlha9, Plp1, Atr, Ppt2, Nubp2, Kcng4, Mks1, Adgb, Gal3st1, Hdc, Zbtb16,
Fig4, Meis1, Lrrcc1, Ywhae, Vldlr, Pth1r, Grip1, Scn8a, Pcdh10, Med1, Gdf6, Arhgef15, Cln5, Mycbp2, Crlf2, Pdcd6ip, Hmbs, Atp6ap1, Myo10, Htt, Naa10, Vcp, Psen2, Slc29a3, Nat8l,
Slc9a6, Sox21, Gata3, Chrna4, Cnpy4, E2f5, L2hgdh, Limk1, Dlg3, Tulp3, Pikfyve, Lef1, Dync2h1, Efna2, Arhgef2, Celsr3, Rala, Sox2, Hspg2, Kcna1, Sod2, Gpr83, Fgfrl1, Dscam, Trpc2,
Pla2g6, Polrmt, Ccdc134, Eml1, Sbf1, Diaph2, Col4a2, Nfix, Il20rb, Edaradd, Hprt1, Epha7, Pax2, Fgfr1, Cacna1a, Chd8, Ank2, Phf20l1, Erbb3, Ppard, Spred1, Syn2, CHRFAM7A, Itga6, Fgf15,
Nampt, Islr2, App, Fbxl3, Casp2, Slc25a12, Foxb1, Cd36, Clcn3, Mid1, Traf6, Prdm15, Ivl, Gmnc, Kif6, Cfap91, Pkhd1, Serping1, Tor1a, TAAR3P, Atg5, Slc12a6, Dlg5, Frem1, Letm1,
Npm1, MORC2, Prnp, Chsy1, Oxtr, Tmem237, Apoe, Ids, Grn, Mc5r, Fgfr2, Ptgis, Col4a1, Fubp1, Aspa, Chrna6, Ebf2, Cacna1c, Ttc21b, Cnot9, Sulf2, TP53BP2, Snap25, L1cam, Psen1,
Ubqln4, Ppt1, Kif20b, Gpc1, Clcn2, Cfap57, Fbn2, Slc6a4, Entpd1, Lrp2, Rtn4rl2, Otc, Gch1, Nos1, Gnb1, Foxn3, Klf7, Cadps2, Tle3, Lias, Spock3, Lrrc4b, Msi2, Hsf1, Ednrb,
Htra2, Marcksl1, Itgb1, Tpp1, Tph2, Sox4, Arl5c, Cul3, Atrn, Plxnb2, Bmp6, Ccdc28b, Msx1, Tk2, Cd247, Scube1, Pgap1, Pah, Atp7b, H1f10, Prkd2, Gli3, Hexa, Fmo5, Foxg1,
Chrnb2, Fkbp8, Fmc1, Usp14, Qars1, Ncoa1, Casp3, Lpo, Mapk6, Pdk2, Drc2, Gnptg, Gba1, Notum, Rb1, Lifr, Cln3, Apaf1, En1, Igf1, Pax6, Akt1, Patz1, Dusp8, Rgn

Gene set: Abnormal Brain Morphology MP:0002152
